Organism: Homo sapiens
Source: GTRD 20.06 (part 4 of 4)
Method: at least one ChIP-seq meta-cluster of the factor in the promoter, -1000 to +100 bp from the transcription start site

Bound genes, continued:
ENSG00000256861 CRELD1 RANBP1 MDM2 CPEB1-AS1 PPP1R16A SNTB2 ABHD14B C1orf116 GATA5 IL6ST-DT ELFN2 ZNHIT1 MT1F GABRA1 AK7 STON2 MYCBP AC023830.3 LRRC4 SACK1G CPLX2 ENSG00000251161 FBXL19 PEMT
ENSG00000229970 IFRD2 PSMG1 OAZ2 LOC124904072 FIRRM SPRY4 ADA ENSG00000256632 ENSG00000239256 ENSG00000215447 CDK14 IL2RB MTMR12 WFDC2 HSF2 NR2F1-AS1 ENSG00000267228 JADE3 ENSG00000260101 AC026719.1 AC117373.1 APRT GFPT2 DCAKD
SEMA6C SHC2 RBM33 BRPF1 ABHD16A ENSG00000206417 CLCN2 ATP1B3 SHOC2 PKP4 NKAIN3 BCL11A PHKA2 PPARD ZNF852 PROSER2-AS1 LOC100287808 ENSG00000235695 ESCO2 REXO4 SAMD15 CCDC144NL AP003128.1 ENSG00000255432 TARS1
SLC7A6OS AL590787.1 FOCAD EIF3G MED14 CTSL ENSG00000260641 NECAB3 BEND6 BASP1 ENSG00000245526 WASL-DT VSX1 BAZ2B-AS1 TNKS2-DT DDA1 MRM3 NECTIN1 CARHSP1 SLC7A7 CHRAC1 TDRD12 CEP19 CENPS SEPTIN9
RUSC1-AS1 ENSG00000281010 ATXN2L RNY3 FUT8 ENSG00000234509 MLXIPL EP300-AS1 RNF111 ZNF517 MIB2 CMPK1 KDM5A SNHG32 AGO1 CCDC171 VSTM2B-DT CRCP UNC5B CROT NEK9 ENSG00000229291 NME2 GUSBP11 MTCO3P12
ENSG00000272145 CDH2 TCEA1 EML3 FUOM COL5A2 ECD ZFP1 AC005774.2 RIMKLB ZC3H3 TSKU PSME3IP1 FAM133B ZNF142 ZBED3-AS1 SLC35E4 RAD51 LRRC27 ENSG00000276784 ANXA5 TOMM40 AC078880.4 THNSL2 IMPDH1
CTNNB1 CACNA1H SGK1 REEP5 NKAIN2 SLC25A37 TTLL4 HDAC11-AS1 NPDC1 NMNAT3 ALDH3B1 TICAM2 TBXA2R PNPLA6 TRAV26-1 CACYBP AC048341.2 CDC14B DSCC1 POLR3G STAC2 LINC02724 ERBB2 TRAF2 ACTN3
METTL13 SH3BP5 RALY IL17A H6PD SYPL2 TEF PTPN12 MICALL2 MTCO3P47 TLE1-DT TULP3 LOC105369728 NSFL1C LARGE1 ENSG00000272146 GPR4 ABAT IFT88 RAB26 ENSG00000276664 TGFBI PTPRH GABBR1 CLTB
C1QL4 HGS ENSG00000230658 SNURF HIPK1 NOC2L ZNF787 PTBP3 AC087623.2 IPMK ENSG00000229932 MRNIP GOLIM4 LINC02356 TMPO-AS1 SHD CPSF6P1 ARPIN CATIP-AS1 ZFP69B COXFA4 ACOT13 PPP3CB-AS1 AC073050.1 SUGP2
LBX2-AS1 CDC42SE2 STXBP2 VPS33A ADGRB3 MGST1 AL139420.2 ASIC4 C11orf96 UGP2 IFT74 DDX46 MOSPD3 ENSG00000271040 NOSTRIN AL109945.1 DIO2 TMEM191C PALM PRRC2B SLC13A3 SLC38A9 MTURN ENSG00000267395 FOXP4-AS1
PIP5KL1 DEF8 AC011466.1 SERTAD2 ENSG00000223874 ANTXR2 ENSG00000271949 SOX13 MIR34AHG CCDC34 SARS1 CCDC166 GLI2 RPF2P1 NARF ENSG00000196951 NICOL1 ENSG00000230595 NCAPD3 Z94721.1 PTRHD1 ASL SLC25A45 PHKG2 POM121
TMEM200A FAT4 LOC100505942 PITRM1 ING2 CPD RCSD1 FAM86HP AL389889.1 TMEM175 LOC124903031 AC005288.1 PPP1R7 HM13 AC007663.3 LOC105371430 CD274 PPP6C ENSG00000228393 ABCB9 AC118755.2 ARFGAP2 TNFRSF6B CCDC82 SNHG12
ENSG00000259720 NLGN1 TBCC TAF1 HOATZ SYVN1 LINC01270 IL1RAP DCTN1 PHLDA2 HAPLN2 EZR LOC105377155 ERGIC3 TOX-DT PPP3CB ENSG00000228327 ENSG00000233272 DMGDH RNU6-268P HOXD13 DUSP18 NCOA3 ZNF7 WNK2
AGO2 PFKFB3 MTCP1 METTL9 PGAM5 ATOSB ALG1L9P RPL21P117 LIPG CASK EXOC6B ENSG00000240416 ATXN1L PHF21A PDCD4 ENSG00000234350 ARF1 LINC01592 MPG ASAH1 NEMP2 NFIX ARL3 SRI STK10
KIFC2 RPS19BP1 SLC13A5 MTHFSD SLC4A3 ACSL3 SMAGP SMARCA4 ABCB1 SLC7A4 KRABD4 SAMD11 PITX1 CGRRF1 PYCARD PRELP SLC68A1 ENSG00000246889 ZNF71 EP300 AC010997.5 TNFAIP8 PPP1R3C SNORD101 SLC34A3
ZCCHC10 SCART1 POGZ LYRM9 THAP12 USPL1 ACTR1B LINC03048 ARL14EP C1orf159 GGTA1 PRMT5-DT TOR1AIP2 MSANTD2-AS1 RNF121 MDC1 ENSG00000229700 ZNF496 AR ACAD10 NIFK PTPA WWTR1 NOL8 SQSTM1
ITPRIPL2 SULT1A2 CARD19 SNHG25 SCYL1 SLC2A4 STON1 SHISA7 SNX30 NFKB2 XPA C17orf114 ENSG00000204860 SNHG16 TMT1B CD55 AC092117.1 CDCA4 MIR3613 AL359317.1 ENSG00000256073 NOXA1 TIGD6 STAT6 PPP2R3C
DPYSL5 IGF2-AS CIDEB CALM2 PRKCSH DHODH ZNF337-AS1 USP37 ENSG00000258474 AK1 NCAPG PLXNB2 AC090912.1 STARD7 KCNG3 ELAPOR1 PCNT GPHRA KRT8P12 AOC3 UBAP2 SP100 CILK1 DNAJB1 LRATD2
ALG5 GORASP2 ENSG00000254973 ENSG00000267778 TRAF6 TRUB1 LETM2 SAP30L TSPAN6 ASPH PRDM16 FOXK2 ARHGEF3 CDK2AP1 AHI1 ENSG00000254779 MAPK8 CARS2 KDF1 SH2D6 PPP2R5C LOC101927687 LNPEP KPNA6 HAS2-AS1
ENSG00000213060 ATF7IP2 CDC42SE1 CCBE1 MPDU1-AS1 TPD52L1 ZNF446 NKX3-1 PEAK1 CDCA2 INKA2-AS1 MSH5 FGF2 AC091062.1 ELFN1-AS1 LINC02363 PGAP2 CDH3 ZNF767P SLC12A5 AC008667.4 BRPF3 PUSL1 TTC23 RNU6-615P
AL358472.4 LOC105371083 AC118553.1 AC108751.4 TLCD4-RWDD3 RNU6-288P RBM34 WDR5 COX10 AP001505.1 AC007493.2 AP002433.1 CDH13-AS2 CA7 DISC1 HEXD RBM14-RBM4 MEIS3 CWC25 C16orf86 RRM2 NRBP2 ESPNL CSNK2A1 WFDC3
ENSG00000270604 KLC2 PPIC TPCN2 ENSG00000263809 HSDL2 GLIS1 LRCH4 LSM2 MAX ANO6 LAMB2 ELP6 HIPK3 TRDMT1 SPRY2 TRAPPC3 APLP1 ESRRG KCTD2 SNAPC4 NFE2 ARID5B ENSG00000267852 MNT
SMPD1 SALL1 SAP30-DT TMEM147-AS1 GSTO1 GABBR2 MAEA FUT4 SAMD4B FGF13-AS1 GMCL1 EXTL3 FBN3 AMMECR1 CBX4 AP000692.2 VAX1 ENSG00000235289 NANS MRPL12 SNHG20 PFDN4 ICA1L SLC61A1 AC027307.1
FZR1 ITPR3 NOP2 NGLY1 CDIPTOSP AP3M1 PRPF40B RPUSD4 SLC18B1 TLCD1 KLHDC2 SEMA3A TTTY14 CHID1 ATP6V0D1 FOXQ1 MFF SMYD4 TSG101 HECTD1 AL158847.1 THAP7 NUP205 CDHR3 PIP5K1B
KLF3 LOC124901405 KCNC3 EPB41 AL117379.1 DRC9 ENSG00000255568 HARS1 ZBTB18 RBM26-AS1 SLC33A2 TARBP1 GAL3ST3 BEAN1 OSER1-DT MIR106B EML2 RNF157-AS1 CDKN2A TMEM14B ARL2BP TWF2 ENSG00000224418 L2HGDH ZBTB46
LPGAT1 ENSG00000267322 CLCN5 ADGRG6 ECE2 SSTR2 NPHP4 AC026765.2 DNAJA3 SMPDL3A PHAF1 PIGA AP000892.1 PRX FIBP FZD2 ENSG00000262803 TOLLIP WARS1 COMT ENSG00000271200 ENSG00000226944 AC002470.1 NFASC APBB3
UCKL1 HDAC6 SAPCD2 RPGRIP1L ENSG00000236816 NUDT3 SNORD55 STK25 NUP210 SIPA1L1 ISCA1 PAX6 ENSG00000266933 TXNRD1 KBTBD2 NIPA1 KANSL1L DVL2 ETFDH FAM86FP TUBB6 PORCN GNMT HES6 GNA13
TOLLIP-DT MDH2 CHEK2 ENSG00000237005 TMEM11 ENSG00000225446 PGM1 ARPC1A DCLRE1B ACACA SECISBP2 TBX2 PTDSS1 GNAZ FAT1 NRXN1 PIAS2 S100A16 ERCC6L2-AS1 CYP2U1 SCN4B AF235103.1 KCTD13 COPS7A COMTD1
TEX14BP RAP1B ENSG00000229947 TYR MTSS2 ADAT2 VPS37D ENSG00000235058 INSRR MED16 ZNF567 GPATCH2L HCN2 LUC7L2 ETNK1 GPATCH8 TUBGCP5 GUCY1A2 ROBO3 SLC43A1 ADAMTS5 GPR19 DNAJC14 KDM4C ZMIZ1
ENSG00000238279 KIF1B EIF3A AL161772.1 MAML2 MYBL2 RSBN1 DGCR2 SHISA5 AL035691.1 GTF2IP4 PIERCE1 WDR18 SCARF1 ENSG00000157306 NAA16 ZDHHC11 ENSG00000277142 CCDC88C ENSG00000235501 PATZ1 LINC01833 ENSG00000238045 ITPRIPL1 CPNE5
PRMT2IP AIMP1 TATDN2 HDAC4 MRPL10 ACSM2A MRPL39 CDS1 MAPRE2 COX4I1 PNRC2 ENSG00000279628 SLC16A6 LOC729732 APOLTP CCM2 SHC1 ADGRB2 SLC39A9 PRMT3 ENSG00000231392 LINC01285 ENSG00000262587 NLGN2 ENSG00000276609
AC021188.1 ENSG00000213568 F7 ENSG00000257384 TSLIG3C RNA5S12 RN7SL800P NXPH4 GPC2 BORCS5 CCDC124 RFT1 GCNT3 NFKB1 LOC100422053 EDEM3 VAMP2 ENSG00000272933 TRPC4AP HES2 SAXO1 ASTN2 RPL13P5 PATL1-DT AL118522.1
UCHL3 ENSG00000200084 HMGCL MIR4518 IRAG2 JMJD7 WIPI2 SND1 CEP250 TST LPXN MCCC1 LINC01128 ACBD7 AHCY GCSH AMN1 LLPHP1 RSRP1 ENSG00000273047 XPOT INPP5F DNAH10 RSPH14 METTL25
POMT1 LY6H ADISSP SLC31A1 MMS19 SUCLG2-DT AL354707.1 RANBP2 AC024267.6 IDH1-AS1 PLEKHM1 SIAH2 FZD1 USF1 BRICD5 C1D LHFPL2 TMEM123-DT RAB5IF ERC2 AL133551.1 SELENOS TIPIN RNA5SP453 AC145285.3
HNRNPL LYL1 NFKBIA METTL14 PGM2 TMEM191A ENSG00000279306 SEC14L5 MYO15A SCAMP4 MFF-DT ECI2 RPP40 HOXA7 STUB1-DT IDUA ENSG00000251209 CEPT1 PRKCZ MAN1A2 SMIM36 NPEPPS HAPSTR2 ENSG00000231162 AC020658.4
RAP2C-AS1 PRKCA ADD3-AS1 GPR155 ZFP62 MARCHF6-DT INF2 SORBS1 CEBPG DHX30 ELP2 KISS1R TCTA PIP4P2 GABARAP IQSEC1 PPT2-EGFL8 AL355075.4 MIEN1 USP36 BID BARD1 AAMDC GMEB2 B4GALT2
MTBP VIRMA AL109976.1 SH2D3C ENSG00000260519 ACVR1C LINC00620 KCP DDHD2 EXOSC3 TFAM AC007686.3 NMT2 TXNDC5 CANX ZNF438 ZNF334 DCLRE1C ADGRA3 LOC400026 IHO1 TRAPPC1 FCHO2 PANX2 TBC1D25
RAB18 MARK4 KCNE5 FSCN2 RN7SL580P AC022364.1 NTN4 GATM MAT2A GFER POFUT3 PSMD7-DT SRRD JRKL PINX1 AL049780.2 RBMS1 APPL1 ENSG00000273269 ENSG00000228835 MIR7-3HG NBPF12 RNF225 AC113331.1 EBLN3P
CFAP251 ENSG00000230337 SUCLA2 SLCO2B1 ZC3H7B PTOV1 ENSG00000274813 GPN3 TBCK ENSG00000237294 HMGCR APEH RBM10 TPP2 ZNF616 CEACAM1 WASF2 ST6GALNAC6 CAB39 LINC01410 CREBBP DAZAP1 HIRA ZMYND10 BTD
STX17 XTBD1 ENSG00000204685 CYB5R3 DNAAF5 EEF1A1 ENSG00000206120 QSOX1 ENSG00000264300 AKAP2 TESC LINC02304 RPS27 GOLGA3 IVNS1ABP SNX30-DT AHI1-DT TUT4 PLEKHO2 TNFRSF12A DIXDC1 ZNF641 RNFT2 NTMT1 PAN2
RHPN2 SNHG11 ATP9B PHETA1 HRK SIPA1 ZNF526 PRPSAP1 SLC27A1 CLYBL PRRX2 EXOC3 ENSG00000274934 PRRX1 ARL6IP4 ZNF35 FRMD4B AC017083.1 IMPACT LCOR BRI3 PARL RABL2A CD63-AS1 DNA2
SLC24A3 AL359182.1 MPIG6B SH3D19 C2orf76 GPR3 NAA40 ENSG00000255552 MICU2 ENSG00000232505 MIR3120 ALOX12B ENSG00000255507 PPM1F HLTF AC005586.2 MISO1 CPNE8 SEPHS1 MMD2 SETD6 OGA GPS1 PRR5L TRIM17
PCDHAC2 NCK2 ENSG00000235108 AC127002.2 MIR378D2HG KLHL8 ENSG00000255136 ENSG00000272896 ABCA7 KLF7 HSPE1-MOB4 HVCN1 AL121655.1 ENSG00000226233 BCL6B CHCHD6 CDS2 COQ10B THRA JPT2 HEXB DHCR7-DT ENSG00000256966 KATNB1 SURF2
SNED1 CDYL-AS1 GHR TAP2 GADD45GIP1 ENSG00000223473 ARHGEF7 NOL11 SNORD54 SUGT1P1 TRAPPC11 LRP6 BLMH NR1D1 ITGA6 PLCD3 FERRY3 APBB2 MCTP1 PYROXD1 PCOLCE2 SNHG33 TTC39C-AS1 AP5M1 ATP6V0E1
NCOR2 DDAH1 NUMBL CDC73 TJP1 ENSG00000255958 ARPC5L DCP1B EXOC4 PDCD5 ENSG00000236269 YTHDF3 LRRC75A ENSG00000260156 ROBO2 ZNF688 TEDC2 UIMC1 ENSG00000263620 ITGA9 SHLD2 ENSG00000273724 ENSG00000257489 NAT9 RPLP0
PTPRF AP000350.5 BAIAP2 PHETA2 UBA3 PLIN3 RNU6-453P SESN1 AL117335.1 GTF2A2 LINC01829 ZEB1 PAFAH1B1 YPEL5 ENSG00000246095 SMO AL138895.1 MT-TI MAP3K1 MACO1 ADAR FAM184B UTP18 BIRC7 BIRC6
FAN1 SRP54 PLPP6 ETFB MELTF-AS1 ENSG00000177418 NFYC ZDHHC14 FUNDC2 VGLL4 GDPD5 AC136618.1 APLN PSMG2 TIMM44 P3H3 FRG1CP AKAP19 TM4SF19-AS1 PXN-AS1 AP3B2 ALDH1A2 ERMP1 FER1L4 DRG2
BAHD1 ENSG00000260572 FPGS INTS12 SPNS1 ENSG00000255254 C3 ENSG00000238287 PRSS56 ENSG00000226536 TWSG1-DT MEIS2 DCAF6 ABCA6 NSMCE1-DT ENSG00000271857 LOC105372295 CUL7 PSME2 EIF4ENIF1 PCGF1 CSF3 SNRNP48 CPSF7 TMEM117
AMPD3 MIR132 AC021549.1 SPPL2B MELTF RPL23 ENSG00000259171 CCDC59 ZNF778 SHKBP1 SNX12 NUP50 MTOR IRX2 CSTP2 RPS15 STK31 ANKHD1-EIF4EBP3 TIMP2 RRAGC NXT1 CEBPB PSME4 SLC16A9 TMEM185B
S100A13 SON OTULIN-DT EHMT1 EDF1 MTMR7 CLK3 KALRN ZNF236 AAR2 SAFB AC091212.1 BRAP TRPA1 GFUS ENSG00000240063 PRPF39 ENSG00000259353 MIR4291 VWA8-AS1 NPIPP1 FAM3C DLD WEE1 ANGPTL4
RPL17 PSMC3IP STAG3L5P ENSG00000256925 AP000936.1 FAM86GP NUDT1 CA5A PAPPA RGL3 RBM15 NARF-AS2 ENSG00000236107 ARHGAP42 TAC1 FEZF1-AS1 GGCX PLEKHJ1 USP24 SUCLG2 TUBA1C UNC45A AC009754.1 LOC107987282 LINC00240
PRAMEF20 ENSG00000279584 THEM6 WDR72 ENSG00000226330 ZFHX4-AS1 RSL1D1 FBH1 ZNF664 FAM168A MRM2 SEC62 ENSG00000230428 NDST1 VPS13D LINC01558 TOMM70 SMARCAL1 ZBED8L MEX3C SLC35D1 AP4B1 DDIAS ECH1 RUBCNL
ENSG00000267477 TBX3 MROH8 GATAD1 ME2 KLHL42 PRKCQ TICAM1 HLCS UBE2B ATP6V1C2 ATP5PDP2 ATP8B1 SCN9A AL157834.1 RILPL1 PARAIL SEMA4D CDYL RABGAP1 TMEM45A SLC9A1 SMARCD3 FAM20A H2BC5
PLEKHG5 DCAF17 AL355001.2 SH3BP1 CSE1L-DT USP8 MCMBP CEACAM7 MT1IP WSB2 NPAT H2BC21 PEX1 MTCL1 MIS18BP1 TRAPPC5 ADNP2 PLPP2 AC096536.2 XPO1 ARHGEF37 ENSG00000233918 TOB1 ASPNAT KDM3A
POLR2C ALX4 MRPL43 NUP153 KGD4 C1QBP DAB2IP AL391095.2 MIR3692 SPECC1L TSPAN11 COX19 AKAP11 DMTN ATF5 RRBP1 SULT1B1 INKA1 LAMTOR1 NT5E TNFRSF10B RCOR3 SLC38A8 PFKP ATP6V0A1
GNAO1 ABTB3 SYNGR2 URI1 CAMSAP3 AC073343.2 SUN2 FRG1-DT CIAPIN1 ENSG00000273674 KIF6 CIB2 PEX2 SKAP2 NOS3 ITGB3BP AK2 PPP6R3 H2BC6 ATIC DDX42 DAG1 RAB33B GSDMD FMO5
ENO1-AS1 WDR24 PASD1 AC104985.1 LMTK1 AL160313.1 PAM MIR4664 NAA11 DCAF11 ORAI3 MARVELD1 AL031848.1 RGMB LINC02048 DEFB126 PER2 DOCK8 RASA4 FAU ENSG00000227036 AC126763.1 WRN CDK3 MAP2
MFSD12 PARD6B IL10RA CMAS PFKL FKBP3 PGS1 UQCC2 CLPX LINC01600 CYFIP1 CCDC106 BNIPL UBE2K SLC66A2 SLC6A8 ZNF480 VKORC1L1 PIGB ZNF331 PXMP2 ENSG00000180385 MIR1225 LOC105371789 AL020997.2
PIK3CA-DT FARS2 PRKCG MED24 MAGIX TRAM2-AS1 SDR39U1 FAM120B NEK5 WNT6 SRGAP3 PATL2 HAND2-AS1 PSAP SPTBN1 AC016876.3 RNF40 LZTR1 HLA-A PHF3 CABLES2 ZNF721 ENSG00000245281 PIGW GEMIN7
KIF27 LYRM4 ASAP3 ZNF543 UBN2 TPGS1 ZNF623 OBSL1 DNAJC6 SSC4D DCP1A TCERG1 AL133387.2 ENSG00000273796 SLC16A5 BDNF-AS B4GALT1 CPNE2 R3HDM2-DT NSMCE1 ENSG00000255966 ENSG00000267530 TBC1D2B USP7 UGDH-AS1
EXOSC6 TFAP2A NUTM1 IL36RN AL358473.1 SIGMAR1 ENSG00000225971 GIMAP5 NELFE ABRAXAS1 THOC3 TMEM151B ENSG00000248180 ENSG00000229703 NSL1 CRACD KIAA0040 ENSG00000249898 C2CD2L UBE2E1 CHST6 ZNF217 ZNF710 ENSG00000267436 PPP2CB
RNA5SP21 GNB2 PRIMA1 ENSG00000228265 TRIM8 SLC12A8 TMEM176B UBE2Z MON1A AGAP2-AS1 REV1 CHPF GRB7 EMC1-AS1 PDE1B ZFP41 FAF2 LARGE1-AS1 ARL2-SNX15 AC110058.1 CADM4 TRIM14 ENSG00000248235 FLACC1 KLHDC3
BSN RAMP2 HIF1A NENFP3 DPY19L3 SLC9A3-OT1 SDF4 LINC02554 PRKAR1B-AS1 CRACR2B PRIMPOL PEA15 PITX3 NKAIN1 POLDIP2 CTDNEP1 RMND1 NUDT2 XYLB LRRC51 AC008736.2 SFXN2 ALG3 AL121761.1 UHRF2
ZC3HAV1L PDLIM5 ASTN1 GPR160 SUCLG1 SAE1 IQCN HOXD10 MIR4530 CCDC87 MORC2 SNORD121B BLOC1S2 SF3B6 USP33 RABEPK ENSG00000220804 XIAP ENSG00000250130 AC011445.2 ATP2B1 HS1BP3 AC012358.3 HMX2 MGST3
HSD52 NME6 ITM2C SELENOO PLXDC2 USP46-DT TMEM64 BMPR1A OMA1 OTOP1 EGFLAM APCDD1 ENSG00000274322 UBE2F CHST3 TMEM132B TMEM106B SYNM AKT1S1 ENSG00000259826 LSM7 ENSG00000274430 APPBP2 ATG9A METTL14-DT
PDE8B MIR340 INTS6-AS1 LOC107985020 CDK17 PLD6 NGFR SPOCK3 FYTTD1 ENSG00000278013 ENSG00000204060 MADD FJX1 PLIN2 AMD1 HAPSTR1 TOB2 PCID2 CFAP210 SNORD112 GGT7 RAP1GAP2 TPM4 AC090115.1 ZNF536
TBCA SMOX ENSG00000273537 UBE2E3 ZSWIM8 YBX2 AF129408.1 BICRA CHIAP2 SNRNP25 STK33 AL138885.2 WDFY3 SEC14L2 LAMTOR4 RNASEH2B KMT2B FNBP4 SNX29 MCOLN3 SDHAF2 PRORP ADCK2 B3GAT3 IFNLR1
ADAP1 SLC22A16 ATG5 LINC02186 FBXL13 MIR210 PCGF3 TRNT1 ALKAL2 YTHDF2 USP28 ERBB3 ZDHHC16 ENSG00000272502 MAP2K5-DT LRRC8C MYBL1 ENSG00000280306 ADPRS NEDD4L CUX2 MIR638 ENSG00000272969 SLC6A6 CLASRP
KLHL13 TMPO EFR3B MAP1B ACTB MT-CO3 BNIP3 DHRS4-AS1 OLIG1 RORA FBXO4 TAP1 ENSG00000267173 PCDH9 EVPL HEXA-AS1 ENSG00000262352 FRS3 TCL1B ST6GAL2 COXFA4L2 RPRD1A SGCE SRRM1 ADAM17
SSH2 RMC1 AC079305.3 SMAP1 RSPRY1 VPS52 ATP1A1-AS1 EHBP1L1 PRC1 NCS1 ZNF281 SHBG IKZF4 COTL1 CYP51A1-AS1 ENSG00000261575 CCSAP STN1 SH3YL1 PMM1 KAT14 RADIL ENSG00000231160 RBBP8 LCORL
ZFTA ZNF821 RAB8A RPL37A RIOK3 RNU6-883P MYL6B TRAF1 IPO13 AGBL5-AS1 BLTP1 KIAA0319L NHSL1 RPL23AP40 AC093459.1 IGSF9 SPG11 HOXC6 INAFM1 TSC22D1 CARHSP1-DT TOP3A KAZN CDIPT VAPB
ZBTB37 TMEM161A RNFT1-DT HINT2 MAPKAPK5-AS1 LOC100652967 DNAI4 SACM1L PALM3 ACADM PCNA ACYP1 LMNB2 FGD1 ENSG00000224505 TMEM63A ST3GAL2 UBXN4 THUMPD2 FTSJ3 HIGD2B CTNS TRMT61A SAYSD1 U2SURP
SNX33 DENND4C YPEL3 AC010976.1 MALT1-AS1 CPEB3 THEM4 GRID1 ASTL TMEM131 ENSG00000261439 ENSG00000263063 TUBB2A PPP4C TMEM121B HAGHL LMBR1L TMEM37 ECE1 KPNB1-DT DNM2 ENSG00000237854 MAPK8IP2 DYNC1LI2 TTI1
DOCK9 ENSG00000227028 ATP23 ZDHHC1 AC009133.4 MORN1 EAF2 AC027644.3 HIPK2 TM2D2 ARF6 CNPPD1 Z93241.1 ENSG00000214759 EZH1 MSMP DCUN1D1 MRPL24 SKOR1-AS1 ENSG00000252211 RNU5F-7P WDR35-DT ENSG00000228667 TAPBP ENSG00000271498
FAM13A ORC4 AC010654.1 LOC102723341 RMDN3 KCTD7 AC111149.1 RASL10B ARHGAP17 BNIP2 PAK2 C15orf61 AL137856.1 ARHGAP12 CDK16 AL392046.1 ENSG00000250271 HACD1 PAN3 MIR4281 FAM86B1 RPL37A-DT ENSG00000283332 PPARGC1B SCRN2
KANK2 NUDT8 SPSB1 ENSG00000254554 CCDC90B TCEA3 RNF168 DLL1 NBPF26 SLC25A23 SYCE1L ECEL1 ZC3HAV1 ATG4B PPT2 PDCD6 SLC12A2 TTC38 HOXB9 PROX1-AS1 SLC25A40 ZMAT4 C1QTNF4 AC008622.2 TSC22D3
AC124283.1 H1-10 PAM16 FSD1L SKP1 FAM149B1P1 TOR2A RALGPS1 NAPG AC103740.2 SLC39A13 GLB1L CERCAM NRG4 ENSG00000235924 TMED5 ENSG00000261717 BARHL1 SYCP2L SULT1A1 MECOM CYP2S1 WDR81 RCE1 PSMD3
WT1 EMD BTBD9 EFNA3 NFIL3 PHF12 AFF4-DT AC068987.2 RAC3 SFT2D3 AC105137.2 EIF5 NR2F2 RBM33-DT POLR3K DCLK2 HSPG2 ZNF425 ENSG00000282278 WBP11 ENSG00000164053 PNCK ENSG00000270611 BYSL LOC100506235
ENSG00000270099 LOC124900372 MRPL19 AL359258.2 KCNK15 RALGPS2 TEX9 MRPL35 DAGLA ELP3 PELI1 CAV2-DT MIMT1 PTP4A1 KIAA1143 ENSG00000246100 AP4E1 SERBP1 ENSG00000260093 ENSG00000255073 MRTO4 ZNF527 TYMS DIS3L PRDM12
ZNF883 AL138831.1 C6 CAMKK2 TMEM106A TRIP4 GYG2 PIGX RN7SL619P C2orf69 TOB1-AS1 ERN1 WBP2 MICALL1 SYN1 TXNL4A BBLN GTF2I SLC39A5 PHF2 TYMP RNU11 AL133396.2 VPS13B-DT AC040904.1
RBPMS-AS1 COPS7B LOC124904695 MAP3K12 CUL1 HNRNPLL ENSG00000197536 SCD FBXO32 DCTD LOC105369147 PSMG4 CERS5 AC137590.2 INTS7 KHDRBS1 OSBPL8 RNU6-541P LACTB TAGLN2 PROSER1 RAE1 LOC101928372 MIR4479 ELL
SSU72-AS1 AC093726.2 STXBP5 COL1A1 RALBP1 RITA1 MTA2 ENSG00000267740 MPZ RPS29 FBXO46 YBEY AC023137.1 HNRNPA3 AC018553.2 ENSG00000231764 GATC CIPC LINC01271 HINT3 RNASE11 BBC3 GALNT6 BOLA3 KCNMA1
PNMA1 GSTK1 DPM3 FHL2 ENSG00000164616 ADAM11 TJP2 HTT OTOAP1 ERG28 ESCO1 AL353801.3 SMIM14-DT ENSG00000225264 TM9SF3 PKD1-AS1 IGFBP6 RN7SKP276 ESR1 ZNF442 ADAM18 RETREG2 PTMA LINC00970 DNAJB11
ARHGAP23 C6orf120 NOL3 PRORSD1P AGTPBP1 IRS2 GSTZ1 SHARPIN SLC17A7 NRSN1 ENSG00000261427 RAD21L1 ITGB3 CDH3-AS1 FAM86KP FGD6 AC134682.1 TMEM138 SBK1 ATG14 CT66 ENSG00000115239 DENND5A ATXN7L1 ZNF581
AC015802.1 UNC13B YAP1-DT ETV6 ENSG00000279834 PRRT1 THOP1 ESYT3 MOGAT3 FLT3LG GAP43 SIRPA SALL3 AL135960.1 LOC732229 OSBPL1A ENSG00000249141 BMP1 P3H2 MKI67 LMNA PIK3R2 BORA CDPF1 BZW1
TMCO6 CPSF4 NCOA2 RNA5SP408 CCNJ ENSG00000271581 STYXL1 ZC3H18 ENSG00000262633 FGD4 FOXD3-AS1 ENSG00000249262 ENSG00000260274 AL139246.5 BCL2L2 GINM1 ARHGAP6 MYO5C BET1L ENSG00000267980 SPEG PTGER1 LINC01569 AP001596.2 PIGU
FBXL5 IMPDH2 NOL9 PTDSS2 THEMIS2 TEX19 KLF16 FBXO43 FKBP5 ENSG00000278822 PDE9A CIZ1 PDC ARHGEF10L ING1 AUP1 SEC61A2 STK4 CAAP1 USP5 PCMTD1 RNF149 SLC27A2 AP001267.2 ENSG00000229539
NDRG2 C1orf21 DZIP1 AP001107.2 MGRN1 CEP170B SERPINB9 ENSG00000249673 MTPN ARSD MEF2C RTL8A ELOVL2 CADPS2 ENSG00000235280 LINC02352 CLIC3 ROGDI SLC22A1 SLC24A4 CASP2 ARHGAP27 RPS3AP37 CERS6 EPS15L1
AADACL3 ENSG00000223745 FAXC ENSG00000278952 SLC30A1 CAMSAP2 DNAJC9-AS1 TAF9 AC107373.2 PNRC1-DT MAP1S WDFY3-AS2 LDB1 RHCE ZKSCAN2 NEURL1-AS1 GEMIN5 LINC02798 SFRP1 VPS13A-AS1 MT1M GJC2 ENSG00000233328 ZNF48 LIN28B
MIR4425 LOC105371773 ANKLE1 EGR1 ANKRD63 IFT52 MOB3A DAGLB GPAT4 PDS5A PDXDC1 ZNF202 PRKD3-DT PACS2 WNT9A MRO FAR2 RNF215 TMEM244 PLPPR3 IFNGR2 MLLT3 ENSG00000279369 AC006305.2 PCMTD2
AL512604.3 MFGE8 COG5 HOXB3 STXBP5L PON2 RPS20 PSMB9 MRPL9 P3H1 SLC35A3 HNRNPDL PACRG ITPR2 ENTPD2 PDPK1 GALE FABP5P3 OR52E3P RTEL1-TNFRSF6B IQSEC3 NFS1 FAF1 ENSG00000261420 MNMIP1
CFAP43 PHPT1 CDC25B DDX19B RIPK2 CCDC85A RTN1 DGKA TP53RK FBXW2 TRIM4 AATF NOXO1 OSBPL11 FDFT1 SETD4 CNOT6L PDLIM7 SNTB1 ENSG00000266013 LGALSL AC019131.1 AL008638.3 SCN1A EMX1
KIF3A DPP10 TTLL10 VARS1 PPA2 LINC02323 FTL ZNF324 MAPK12 CANT1 ALDH9A1 JADE1 GUSBP2 VCP AC009065.1 APOB ARID3B SLC27A3 PTPN11 BECN1 AMDHD1 CTDSP2 SPATA20 C12orf42 ZFX
CRIPT QDPR UBE2J2 SHFL ENSG00000230053 APC ZNF470-DT ATP5F1A MIR200B SERTAD1 TCF7L2 ENSG00000257830 MAFB ENSG00000257052 MMP25 USP39 VPS72 CCT6A MARCHF7 USP3 ENSG00000277502 WSB1 EIF2AK1 AC017100.1 HMGA1
STK16 ELK3 RPL17P1 TMEM237 ENSG00000248977 DNAJC3-DT REST ENSG00000257126 PRMT6 ELK1 MFSD8 SLITRK3 ELOVL7 SNAI1 DPF1 LIN28B-AS1 TRMT61B ELOA AC103724.3 GPC5 ENSG00000234709 ALG1 TZMP1 STARD9 MOGAT1
SHTN1 RCC2 TFDP1 TRIM33 RNA5SP528 CPAP SCAMP1-AS1 DPP10-AS1 ENSG00000264668 PTBP1 KIF25 NADK LOC124905119 ENSG00000279302 AC087752.3 GGNBP2 MIAT AL162412.1 TGOLN2 MAPK1IP1L NIBAN1 KBTBD8 CD7 ENSG00000267699 PRDM8
CRTAP BMPR2 RSKR DRAM2 HOXB-AS1 ENSG00000240535 GDF7 NAA80 DBN1 TRMU GNB1L TIMELESS OSBPL10 THUMPD3-AS1 FLJ38576 ELFN1 RNF207 SVIL-AS1 GALNT14 MAP3K2-DT RCBTB2 RPS6KB2 TCF3 HEBP2 MTIF2
ARSG GDF5 ENSG00000224467 ATOSA MIR9-1 SLC22A31 CSNK1G2 ENSG00000270673 ZAR1L ANGEL1 ADCY5 DHRS13 HERC1 LOC124900207 PABPN1 MIR210HG MLLT1 KRT10 MAP3K14 TMEM200B RRAD KIF5B POMP EGLN3 PHF7
ENSG00000255835 ENSG00000254333 TMEM267 ZACN GMDS-DT ZNF382 MRFAP1L2 SGK3 TPSP2 ADIPOR2 DIPK1A AC090844.2 LOC107985532 MST1R IGDCC3 KMT5C PCBD2 MIR3181 RORA-AS1 FBXW5 NHERF2 STARD3 ACADVL HAS3 LRRC41
ENSG00000279956 PORCN-DT C6orf141 TRIAP1 RPAP2 KATNBL1 CES2 RBMXL1 LRPPRC HDHD5 VPS35 TAB2 SNX24 CEP57L1 LINC00933 MRPL49 RCAN2-DT ENSG00000260899 PPP3CA-DT BCAR3 SLC35A4 KIFC3 ZNF514 ZNF274 INPP5K
RYR2 SMARCE1 IQUB CYTH2 ENSG00000273270 JUNB TCOF1 ENSG00000226386 CKAP2L FGF4 TNNT1 DCUN1D5 TRGV2 PTTG1IP MAP1A ABHD12B COXFA4L3 ANP32A MTSS1 AP1S3 TLCD4 RSPH6A G6PD SETDB2 EIF2AK4
STX7 LYSET ENSG00000257718 AL450344.3 ENSG00000239985 ITPRID2 OAZ1 ZFR VTI1B ESR2 AC108681.1 PDCD2L KIAA1191 RPS3AP48 FERMT1 ILK DCBLD2 ALDH4A1 ZDHHC12 AK4 SF3A2 ANKRD18B RWDD3-DT PGLS-DT CSRNP2
SV2A NTAN1 ARHGEF1 PRKD1 MIR193B PAOX ADRA2C EBPL AGAP2 PLEKHG2 ENSG00000267261 NRIP1 DSN1 MT-ND4 GABRB2 KLF4 RNF10 ENSG00000239500 ARL4A LINC01336 CDK10 RNU6-201P ENSG00000277782 PTK2 S100A1
KIF1C SLC44A3-AS1 GTF3C1 GAS5 SLC12A6 UBQLN4 RGS2 ENSG00000167774 CCDC194 GAD1 UNC119B RNU6-930P PLSCR2 AP001790.1 ENSG00000225727 AL138733.2 RNU6-674P ENSG00000233246 FGGY SEC61B ENSG00000272086 ENSG00000243822 ZSWIM6 CARNMT1 AL359711.2
PHKA1 DDX11L2 TEPSIN DBP SPAG9 SLC38A1 SLC41A3 NKD1 IPO5 PRR29 FBXW8 RIPOR2 STAT1 LSS ZNF607 ERCC1 SSH3 GLS ITGA5 ANAPC13 NAB1 PTGDS TXN MIR4470 DOCK4
LOC101929566 HSPE1 IKZF5 NKRF LINC01124 FAM162A ENSG00000255139 N4BP2L1 PPARG TUBD1 C14orf119 PIEZO2 CCDC25 LINC01134 APOO AL009050.1 ENSG00000279840 ISY1-RAB43 PLEKHM1P1 MIR4641 DUSP22 SCAF11 FRMD6 SLBP WIPF2
ZNF576 B3GNT8 ENSG00000203709 ST3GAL6 AL357314.1 SUCLA2-AS1 ENSG00000228702 MPDU1 HERC6 AC018653.1 IBA57-DT DAB2 DDX56 PCOLCE KCTD9 NQO1-DT RYK BCAP29 HOXB6 LNC-LBCS MT-TF CFAP52 CHD9NB CACTIN-AS1 GPR85
AC087292.1 CREB3L4 ITSN2 AKAP10 ENSG00000283143 HCG9 PRPF39-DT BOD1L1 ENSG00000264070 CTDP1 ZNF490 ENSG00000229715 NRXN2-AS1 SLC25A6 MBLAC2 SEPTIN10 AC002310.2 SORT1 MIR6784 UICLM ZNF143-AS1 DUT-AS1 LZTS2 GABRQ ZNF558
UCHL5 MYRF C2orf42 CPNE4 CCN2 AC022400.2 LINC00687 SCARF2 TRAV28 PLS1 ITGB1 CNOT8 ENSG00000256482 MIR4302 BOLA3-DT FBXO5 MINK1 YPEL1 TMSB10 ZNF606-AS1 TAB1 ENOX2 MAP4 HNRNPD A1BG
PLCXD1 FYCO1 SQLE-DT TNFSF10 TMEM38A MAF1 MIR3189 GKAP1 ENSG00000254027 SAR1B LTAP1 RPUSD1 ZZEF1 SPEN ADAM15 BAZ1A ANKRD36C DDX55 COL27A1 FAHD1 KCNIP2 HERC5 ENSG00000214265 CDHR2 ABHD8
MED15 RWDD3 E2F6 PPP1R9B TRIP11 ARHGAP32 JPH4 STX12 MPPE1P2 HIVEP2 CNOT3 PRKAR2A-AS1 DIPK1B NTS MARF1 ENSG00000233225 KHSRP AC009403.2 ENSG00000228485 CAPN1-AS1 PRKCH ENSG00000231310 CD83 ANKEF1 POLR3D
REPIN1 TMEM39A GTPBP2 NR6A1 ENSG00000260281 CDC42EP2 FLYWCH2 ZBED5 PDLIM3 CSTP1 DDX19A MAP3K19 DNAJC21 CYC1 ZNF28 RNF128 STX8 GHSR SCNN1B ACBD5 ADAMTSL5 ACTR3B PMS1 LOC105378933 POP4
E2F1 FBN1-DT WDR31 ENSG00000225551 FERMT2 RABGAP1L MKNK1 HSP90AA1 USP2-AS1 TMEM170A NDUFAF8 TBX18-AS1 HSPBP1 SRRM2 SNF8 NEURL4 LOC401442 PTGS1 DACT1 TMEM129 CADM1 AC011978.2 RIMS3 PSEN1 AIMP2
ENSG00000227227 TNS1 RIC8B SCPEP1 MTFP1 KAT8 SOCS6 ENSG00000271443 TEX261 CARD10 RNA5SP207 SPAG4 C2 CCT5 ATR PRKCE PWWP2A AC009054.2 AC002310.4 MIR141 LMO7-AS1 AP001062.3 FAM43A FANCE ENSG00000259532
PIKFYVE SPHK2 AL157888.1 ABHD3 IL1B BTBD3 TBC1D22B WNT7A SMG9 TSN ENSG00000236692 MME TIMM8A PPARGC1A MEGF6 ENSG00000251431 GLT8D2 FILIP1 AHCTF1 THRB KLHL29 HOXD1 PCGF6 ARPC2 DNAJB5
SYCP2 DHRS11 NFIA TBC1D8 ZNF692-DT USP40 FAM234A DENND6A MCM8 PIGL TMEM165 ENSG00000229249 ENSG00000254860 ENSG00000233483 ARMC6 CHD4 ENSG00000283251 ENSG00000274874 SUZ12 CNOT6 MOCS1 AXIN2 CLN8 ARID5A GTSF1
ENSG00000273155 AREG PRDM2 TTYH3 RN7SL465P PIGH ENSG00000232504 ENSG00000272822 MIR4733HG ZNF277 EPC2 POLR2L SLC16A1 HSPD1 TMEM127 CIRBP UBE2E2 HPRT1 AC132217.1 AHR LOC105378289 PCLAF LINC01750 AASDHPPT RCOR2
ABHD17A TTC28 SCAMP5 SAXO5 IQCF3 GTPBP6 MIDN CLBA1 ALG2 ARL6IP6 ENSG00000261029 GPBP1L1 SIPA1L3 RBPJ ENSG00000227959 ME3 CELF4 MIXL1 FLOT2 ENSG00000226419 AVL9 NEXN TGFB1I1 COL4A4 RASL10A
SYCE1 ENSG00000214999 EDDM13 ENSG00000255669 LOC100652758 MIR4453HG NUTF2 MACROD2 TBPL1 ZDHHC17 ENSG00000231625 WBP4 FAM222B ENSG00000146521 ESPN METTL15 ENSG00000253653 AC098850.2 STXBP1 TDP2 DSCR10 ZNF251 TMEM182 ADRA1D PRKAR2B
KDELR3 TSPAN10 C19orf48P SLC67A2 TNFRSF10C TATDN3 KCND3 VSTM2B CUX1 AL392172.1 MAD2L2 NEMP1 ANKRD13C-DT TAOK3 MRPL14 POLN TMEM14A SLC66A1 ANP32B PDIA3 TBCB SSR4 RPL18 AC073842.2 SLC16A3
ENSG00000279593 GFI1B C12orf60 RAD51-AS1 AP003419.2 TVP23B ASNS MST1 CDKN2AIP SNAP23 ENSG00000269303 BCL2L2-PABPN1 ZNF875 TMEM123 TRIOBP SLC35F2 FZD4-DT KCNB1 ENSG00000267001 MCM3AP ENSG00000272162 KIF19 ATP8B1-AS1 C2CD2 AL033528.2
AC073314.1 TMEM184B CMTM3 ENSG00000263585 EDA CORO2A NHLRC2 SRD5A3 AC233992.1 ACAP1 NBEAL1 DNAJB12 PTGES3L VPS37C MMP24OS ENSG00000276089 ZNF174 TRPS1 PROSER2 ENSG00000257341 PDXK KCTD3 SACK1H SCRIB FIGNL1
ABHD4 C9orf40 CDH15 ZMYM2 RNU6-1137P EI24 MZB1 CAPN1 ENSG00000228687 LOC105372710 ENSG00000203497 ENSG00000271855 APBA3 TPM1 ENSG00000231188 IQCB1 CAP1P2 ATG101 NAPSB TOM1 ZNF396 MIR3621 LOC122526780 CCDC102A CBFB
PTGES3L-AARSD1 AC073957.1 RAB42 SPOP INHBA BRAF B3GNT4 CACNB4 AKIRIN2 TMEM132D VSTM2L PRODH2 TNKS2 CEP20 FABP3 CNN1 AP000769.2 PARP16 MLX ENSG00000279609 CD99P1 C9orf85 NALT1 LOC107984010 ERICH6-AS1
CEP192 IGSF21 EEF2KMT IGFBP4 G0S2 PHAX RNU6-1016P IRF6 ENSG00000218459 HOXC10 AC026691.1 SPART-AS1 EPAS1 TSEN54 KIF7 CPLX1 ENSG00000277013 PPFIA3 LOC124903595 LRP2BP RNASEH2C PRRC1 AC074050.2 MRPL54 MRPL16
PATJ BDH1 UBE2V1 INSIG1-DT POC1A MTF1 PLLP ARID4A AP002478.2 ENSG00000258790 ENSG00000229299 GPR52 RPL15 SOS2 ENSG00000225398 CENPH MCCC2 ENSG00000204709 CD164 BPHL AL691403.2 WASHC4 ARSA NSD3 KIF17
PPP1R2B ENSG00000269019 LOC124906712 ARPC4-TTLL3 TRAPPC14 NRBF2 FLJ33534

Factor: HNRNPK (heterogeneous nuclear ribonucleoprotein K)
